Set: ldhb
Species: Homo sapiens
Database: Harmonizome dataset GeneRIF Biological Term Annotations
Description: lactate dehydrogenase B. This gene encodes an enzyme which catalyzes the reversible conversion of lactate and pyruvate, and NAD and NADH, in the glycolytic pathway. Mutations in this gene are associated with lactate dehydrogenase B deficiency. Pseudogenes have been identified on the X chromosome and on chromosome. Multiple alternatively spliced variants, encoding the same protein, have been identified. [provided by RefSeq, Mar 2010] (NCBI Entrez Gene Database, 3945)
Set type: biological term
Association: gene-biological term associations from literature-supported statements describing functions of genes
Measurement: association by literature curation

Genes (5):
- CCNB1 (cyclin B1)
- MTOR (mechanistic target of rapamycin kinase)
- LDHB (lactate dehydrogenase B)
- KRAS (KRas proto-oncogene, GTPase)
- MYC (MYC proto-oncogene, bHLH transcription factor)
